Organism: Homo sapiens
Source: DSigDB
Evidence: PubChem bioassay activity

Targets (4):
- UHRF1 (ubiquitin like with PHD and ring finger domains 1)
- TDP1 (tyrosyl-DNA phosphodiesterase 1): Potency 7.9433 uM; Potency 9.2 uM; Potency 11.5821 uM; Potency 12.5893 uM
- MBD2 (methyl-CpG binding domain protein 2)
- AR (androgen receptor): Potency 31.6228 uM

Compound: didanosine
